# bilirubin metabolic disorder

Organism: Drosophila melanogaster
Source: Alliance of Genome Resources disease annotations
Evidence codes: IEA electronic annotation

An inherited metabolic disorder that involves elevated levels of bilirubin resulting from disruption of bilirubin metabolism.

Associated genes (20):
- spo (spook): marker via orthology, IEA based on Cyp1a1 (Rno)
- Sod2 (Superoxide dismutase 2 (Mn)): implicated via orthology, IEA based on SOD2 (Hsa)
- Ugt302K1 (UDP-glycosyltransferase family 302 member K1): implicated via orthology, IEA based on UGT1A1 (Hsa); IEA based on UGT1A1 (Hsa), Ugt1a1 (Rno)
- Oatp58Db (Organic anion transporting polypeptide 58Db): implicated via orthology, IEA based on SLCO1B1 (Hsa), SLCO1B3 (Hsa), Slco1b2 (Rno)
- Oatp74D (Organic anion transporting polypeptide 74D): implicated via orthology, IEA based on Slco1b2 (Rno)
- Hmbs (Hydroxymethylbilane synthase): marker via orthology, IEA based on Hmbs (Rno)
- Alas (Aminolevulinate synthase): marker via orthology, IEA based on Alas2 (Rno)
- Zw (Zwischenferment): implicated via orthology, IEA based on G6PD (Hsa)
- Ugt49B1 (UDP-glycosyltransferase family 49 member B1): implicated via orthology, IEA based on Ugt1a1 (Rno)
- CG7140 (uncharacterized protein): implicated via orthology, IEA based on G6PD (Hsa)
- glob1 (globin 1): implicated via orthology, IEA based on HBB (Hsa)
- Oatp58Da (Organic anion transporting polypeptide 58Da): implicated via orthology, IEA based on SLCO1B1 (Hsa), SLCO1B3 (Hsa)
- MRP (Multidrug-Resistance like Protein 1): implicated via orthology, IEA based on ABCC2 (Hsa), Abcc2 (Rno) | marker via orthology, IEA based on Abcc2 (Rno), Abcc3 (Rno)
- Oatp33Ea (Organic anion transporting polypeptide 33Ea): implicated via orthology, IEA based on SLCO1B1 (Hsa), SLCO1B3 (Hsa), Slco1b2 (Rno)
- Ugt35C1 (UDP-glycosyltransferase family 35 member C1): implicated via orthology, IEA based on UGT1A1 (Hsa)
- spok (spookier): marker via orthology, IEA based on Cyp1a1 (Rno)
- Ho (Heme oxygenase): implicated via orthology, IEA based on Hmox1 (Rno)
- Cbp53E (Calbindin 53E): marker via orthology, IEA based on Calb1 (Rno)
- Ugt49B2 (UDP-glycosyltransferase family 49 member B2): implicated via orthology, IEA based on UGT1A1 (Hsa); IEA based on UGT1A1 (Hsa), Ugt1a1 (Rno)
- Oatp58Dc (Organic anion transporting polypeptide 58Dc): implicated via orthology, IEA based on SLCO1B1 (Hsa), SLCO1B3 (Hsa)

Further genes annotated to more specific terms (12):
Vps33B, Moe, PCNA, PCNA2, beta-Spec, CG1640, hts, Ndae1, Dsp1, Ank, Ae2, alpha-Spec

Identifier: DOID:2741
Synonyms: bilirubinemia; bilirubinemias; hyperbilirubinaemia; hyperbilirubinemia; hyperbilirubinemias
Parent terms: is a inherited metabolic disorder; is a Pathologic Processes
Child terms with annotated genes: Gilbert syndrome (3); Crigler-Najjar syndrome (4); Neonatal Hyperbilirubinemia (9); Jaundice (11); Hereditary Hyperbilirubinemia (11)
